GO term: protein-N-terminal-alanine acetyltransferase activity
Species: Caenorhabditis elegans
Database: Gene Ontology annotations
Description: Catalysis of the reaction: acetyl-CoA + N-terminal L-alanyl-[protein] = CoA + H+ + N-terminal N(alpha)-acetyl-L-alanyl-[protein].
Identifier: GO:0008999
Synonyms: peptide-alanine-alpha-N-acetyltransferase activity
Parent terms: is a protein-N-terminal amino-acid acetyltransferase activity
Aspect: molecular function
Evidence codes: IEA electronic annotation; ISS sequence or structural similarity

Genes annotated directly (1):
- daf-31 (N-alpha-acetyltransferase daf-31): enables, ISS; IEA
